Organism: Homo sapiens
Source: DSigDB
Evidence: ChEMBL activity

Targets (2):
- CYP2D6 (cytochrome P450 family 2 subfamily D member 6 (gene/pseudogene)): AC50 3162.28 nM; Potency 3981.1 nM; AC50 3981.07 nM; Potency 3162.3 nM
- DRD1 (dopamine receptor D1): Potency 8912.5 nM

Compound: BP 897
